Structure: arteriole smooth muscle
Species: Mus musculus
Database: Alliance of Genome Resources curated wild-type expression
Identifier: EMAPA:36287
Parent terms: is a arterial system smooth muscle; part of arteriole tunica media
Aspect: anatomical structure

Genes expressed here (1):
- Abhd2 (abhydrolase domain containing 2): (TS28, knock-in reporter) PMID:15721306
